Organism: Canis lupus familiaris
Source: Gene Ontology annotations
Aspect: biological process
Evidence codes: IBA biological aspect of ancestor; IEA electronic annotation

Genes annotated directly (2):
- PIGR (polymeric immunoglobulin receptor): involved in, IBA; IEA
- RAB17 (RAB17, member RAS oncogene family): involved in, IEA

GO term: immunoglobulin transcytosis in epithelial cells mediated by polymeric immunoglobulin receptor
The process of transporting polymeric IgA and polymeric IgM immunoglobulin, via transcytosis mediated by the polymeric immunoglobulin receptor (pIgR), from the basolateral surface to apical surface of an epithelial cell. At the apical surface the immunoglobulin binding portion of the pIgRis cleaved and remains bound to the transported immunoglobulin as secretory component (SC). The same process is used for the transport and excretion of IgA immune complexes to the luminal surface of the mucosa.
Identifier: GO:0002415
Synonyms: antibody transcytosis mediated by pIgR; immunoglobulin transcytosis mediated by pIgR
Parent terms: is a immunoglobulin transcytosis in epithelial cells; part of mucosal immune response
